Gene set: response to corticosteroid
Species: Homo sapiens
Database: Harmonizome dataset GO Biological Process Annotations 2015
Description: Any process that results in a change in state or activity of a cell or an organism (in terms of movement, secretion, enzyme production, gene expression, etc.) as a result of a corticosteroid hormone stimulus. A corticosteroid is a steroid hormone that is produced in the adrenal cortex. Corticosteroids are involved in a wide range of physiologic systems such as stress response, immune response and regulation of inflammation, carbohydrate metabolism, protein catabolism, blood electrolyte levels, and behavior. They include glucocorticoids and mineralocorticoids. (Gene Ontology, GO_0031960)
Link: http://amigo.geneontology.org/amigo/term/GO:0031960
Set type: biological process

Genes (136):
DUSP1 NGF BMP6 MAP2K1 SFTPC TH SERPINF1 BDH1 MDK IGFBP7 CCN2 CPN1 BGLAP UBE2L3 EDN1 PDX1 PCK2 FOS AGL CPS1 FECH FLT3 UCN3 FAS PTPRU
ALPL UCN2 STC1 CAD SSTR2 JUNB FOSB SLIT3 AQP1 CCND1 ENG FOSL2 ADAM9 NOTCH1 KLF9 SOX30 KRAS PTGS2 ACSBG1 AKR1C3 SSTR3 AGTR2 ADCYAP1 PDCD7 MYOD1
FBXO32 GHRHR AANAT CNGA3 CTSV AGXT COL1A1 UCP3 SMYD3 CEBPA TAT TYMS IGFBP2 ACADS SERPINA7 S100B HTR1B CCL2 IL22 CDO1 SRC ADM WNT7B STAR SSTR5
IL1RN SDC1 ISL1 GPR83 IL6 SLC18A2 CDKN1A TRIM63 REST ANXA1 SCGB1A1 NTRK3 NEFL KCNJ10 GRIK4 FOSL1 CYP11A1 RPS6KB1 PLAT BCKDHB UCN TPH2 TRH AVPR1A EGFR
TNF HSD11B2 HEY1 SSTR4 ALDH3A1 MSTN BCL2 APOA2 HNMT MAOB TK1 AREG GOT1 SLIT2 PFKFB1 PPARGC1B IL10 ACVR1 ASS1 GPER1 CASP9 GNRH1 CALCR TGFB1 ADIPOQ
CRH SPARC BCHE OXT AQP4 UGT1A1 TFAP4 BAD GBA1 ARG1 PTGDS
